Metatarsus adductus
Homo sapiens, Human Phenotype Ontology gene annotations

The metatarsals are deviated medially (tibially), that is, the bones in the front half of the foot bend or turn in toward the body.

Identifier: HP:0001840
Synonyms: Forefoot varus; Front half of foot turns inward; Metatarsus adductovarsus; Metatarsus varus; Sickle foot; Sickled feet
Parent terms: is a Abnormal metatarsal morphology

Genes with this phenotype in their diseases (57):
- B3GALT6 (beta-1,3-galactosyltransferase 6): spondyloepimetaphyseal dysplasia with joint laxity, type 1, with or without fractures (OMIM:271640)
- B3GAT3 (beta-1,3-glucuronyltransferase 3): Larsen-like syndrome, B3GAT3 type (OMIM:245600)
- BCL11A (BCL11 transcription factor A): 2p15p16.1 microdeletion syndrome (ORPHA:261349, frequent)
- CACHD1 (cache domain containing 1): Davis-Wells syndrome (OMIM:621566, 1/6)
- CHST3 (carbohydrate sulfotransferase 3): Larsen-like syndrome, B3GAT3 type (OMIM:245600)
- CPLX1 (complexin 1): Wolf-Hirschhorn syndrome (OMIM:194190)
- CTBP1 (C-terminal binding protein 1): Wolf-Hirschhorn syndrome (OMIM:194190)
- DDR2 (discoidin domain receptor tyrosine kinase 2): spondyloepimetaphyseal dysplasia-short limb-abnormal calcification syndrome (OMIM:271665)
- DHCR24 (24-dehydrocholesterol reductase): Desmosterolosis (ORPHA:35107, occasional)
- DHCR7 (7-dehydrocholesterol reductase): Smith-Lemli-Opitz syndrome (OMIM:270400)
- DLK1 (delta like non-canonical Notch ligand 1): Kagami-Ogata syndrome due to paternal uniparental disomy of chromosome 14 (ORPHA:96334, occasional)
- ELFN1 (extracellular leucine rich repeat and fibronectin type III domain containing 1): Dursun-Ozgul neurodevelopmental syndrome (OMIM:621344, 1/1)
- EZH2 (enhancer of zeste 2 polycomb repressive complex 2 subunit): Weaver syndrome (OMIM:277590)
- FBN1 (fibrillin 1): Marfan syndrome (OMIM:154700, 7/53)
- FBN2 (fibrillin 2): congenital contractural arachnodactyly (OMIM:121050)
- FGD1 (FYVE, RhoGEF and PH domain containing 1): Aarskog-Scott syndrome, X-linked (OMIM:305400, 5/13)
- FGFRL1 (fibroblast growth factor receptor like 1): Wolf-Hirschhorn syndrome (OMIM:194190)
- FIBP (FGF1 intracellular binding protein): Tall stature-intellectual disability-renal anomalies syndrome (ORPHA:500095, occasional)
- FIG4 (FIG4 phosphoinositide 5-phosphatase): Yunis-Varon syndrome (ORPHA:3472, frequent)
- GLI3 (GLI family zinc finger 3): Isolated tibial hemimelia (ORPHA:93322, occasional)
- GUSB (glucuronidase beta): Mucopolysaccharidosis type 7 (ORPHA:584, frequent); mucopolysaccharidosis type 7 (OMIM:253220)
- LETM1 (leucine zipper and EF-hand containing transmembrane protein 1): Wolf-Hirschhorn syndrome (OMIM:194190)
- LMNB2 (lamin B2): microcephaly 27, primary, autosomal dominant (OMIM:619180, 1/5)
- MAPK1 (mitogen-activated protein kinase 1): Noonan syndrome 13 (OMIM:619087, 1/7)
- MEG3 (maternally expressed 3): Kagami-Ogata syndrome due to paternal uniparental disomy of chromosome 14 (ORPHA:96334, occasional)
- MYH8 (myosin heavy chain 8): trismus-pseudocamptodactyly syndrome (OMIM:158300)
- NALCN (sodium leak channel, non-selective): congenital contractures of the limbs and face, hypotonia, and developmental delay (OMIM:616266, 1/7)
- NSD2 (nuclear receptor binding SET domain protein 2): Wolf-Hirschhorn syndrome (OMIM:194190)
- PEX1 (peroxisomal biogenesis factor 1): peroxisome biogenesis disorder 1A (Zellweger) (OMIM:214100)
- PEX2 (peroxisomal biogenesis factor 2): peroxisome biogenesis disorder 5A (Zellweger) (OMIM:614866)
- PEX5 (peroxisomal biogenesis factor 5): peroxisome biogenesis disorder 2A (Zellweger) (OMIM:214110)
- PIEZO2 (piezo type mechanosensitive ion channel component 2): Marden-Walker syndrome (ORPHA:2461, occasional)
- RAB23 (RAB23, member RAS oncogene family): RAB23-related Carpenter syndrome (OMIM:201000)
- RAB3GAP2 (RAB3 GTPase activating non-catalytic protein subunit 2): Martsolf syndrome 1 (OMIM:212720)
- REL (REL proto-oncogene, NF-kB subunit): 2p15p16.1 microdeletion syndrome (ORPHA:261349, frequent)
- RFC4 (replication factor C subunit 4): Morimoto-Ryu-Malicdan neuromuscular syndrome (OMIM:621010, 1/1)
- RTL1 (retrotransposon Gag like 1): Kagami-Ogata syndrome due to paternal uniparental disomy of chromosome 14 (ORPHA:96334, occasional)
- SH3PXD2B (SH3 and PX domains 2B): Frank-Ter Haar syndrome (OMIM:249420)
- SKI (SKI proto-oncogene): Shprintzen-Goldberg syndrome (OMIM:182212)
- SLC26A2 (solute carrier family 26 member 2): Atelosteogenesis type II (ORPHA:56304, frequent)
- SLC35A2 (solute carrier family 35 member A2): SLC35A2-CDG (ORPHA:356961, occasional)
- SOX9 (SRY-box transcription factor 9): campomelic dysplasia (OMIM:114290, 1/5)
- TNNI2 (troponin I2, fast skeletal type): distal arthrogryposis type 2B1 (OMIM:601680)
- TNNT3 (troponin T3, fast skeletal type): arthrogryposis, distal, type 2B2 (OMIM:618435)
- TOP2B (DNA topoisomerase II beta): B-cell immunodeficiency, distal limb anomalies, and urogenital malformations (OMIM:609296, 2/2)
- TRPV4 (transient receptor potential cation channel subfamily V member 4): scapuloperoneal spinal muscular atrophy, autosomal dominant (OMIM:181405)
- TUBB3 (tubulin beta 3 class III): Cortical dysgenesis with pontocerebellar hypoplasia due to TUBB3 mutation (ORPHA:300570, occasional)
- UBAP2L (ubiquitin associated protein 2 like): neurodevelopmental disorder with impaired language, behavioral abnormalities, and dysmorphic facies (OMIM:620494, 2/2)
- UBE3B (ubiquitin protein ligase E3B): oculocerebrofacial syndrome, Kaufman type (OMIM:244450)
- VAC14 (VAC14 component of PIKFYVE complex): Yunis-Varon syndrome (ORPHA:3472, frequent)
- WDR26 (WD repeat domain 26): Intellectual disability-seizures-abnormal gait-facial dysmorphism syndrome (ORPHA:513456, occasional)
- WHCR (Wolf-Hirschhorn syndrome): Wolf-Hirschhorn syndrome (OMIM:194190)
- WNT7A (Wnt family member 7A): Santos syndrome (OMIM:613005)
- XPO1 (exportin 1): 2p15p16.1 microdeletion syndrome (ORPHA:261349, frequent)
- XYLT1 (xylosyltransferase 1): Desbuquois dysplasia 2 (OMIM:615777)
- ZBTB20 (zinc finger and BTB domain containing 20): Primrose syndrome (OMIM:259050)
- ZFX (zinc finger protein X-linked): intellectual developmental disorder, X-linked, syndromic 37 (OMIM:301118, 1/18)

Genes in whose patients this phenotype was looked for and not seen (1):
- MET (MET proto-oncogene, receptor tyrosine kinase): arthrogryposis, distal, IIa 11 (OMIM:620019, 0/12)
